Organism: Rattus norvegicus
Source: miEAA, GO Annotations indirect mature

microRNAs (5):
rno-miR-30a-5p, rno-miR-1-3p, rno-miR-98-5p, rno-miR-181d-3p, rno-let-7a-5p

microRNA set: regulation of cytokinesis (GO:0032465)
